GO term: protein-arginine N-methyltransferase activity
Species: Dictyostelium discoideum
Database: Gene Ontology annotations
Description: Catalysis of the reaction: S-adenosyl-L-methionine + (protein)-arginine = S-adenosyl-L-homocysteine + (protein)-N-methyl-arginine.
Identifier: GO:0016274
Synonyms: PRMT activity
Parent terms: is a protein methyltransferase activity; is a arginine N-methyltransferase activity
Child terms with annotated genes: protein-arginine omega-N monomethyltransferase activity (1); protein-arginine omega-N asymmetric methyltransferase activity (3); protein-arginine omega-N symmetric methyltransferase activity (3); histone H4R3 methyltransferase activity (1); histone H3R8 methyltransferase activity (1)
Aspect: molecular function
Evidence codes: IBA biological aspect of ancestor; IEA electronic annotation; ISS sequence or structural similarity

Genes annotated directly (4):
- DDB_G0276237 (hypothetical protein): enables, IEA; IBA
- prmt1 (protein arginine methyltransferase): enables, IEA; ISS; IBA
- prmt2 (protein arginine methyltransferase): enables, IEA; ISS; IBA
- prmt5 (Skb1 family protein): enables, IEA; ISS

Further genes annotated to more specific terms (2):
DDB_G0278747, midA
